reticulosarcoma
Homo sapiens, Harmonizome dataset DISEASES Text-mining Gene-Disease Association Evidence Scores

OMIM mapping confirmed by DO. [SN]. (Human Disease Ontology, DOID_8538)

Set type: disease
Association: gene-disease associations from automated text-mining of biomedical literature
Measurement: association by text-mining

Genes (219):
ALK, NPM1, TNFRSF8, BCL6, TIA1, LYZ, FGF19, TPM3, LTK, CD68, DACH1, GZMB, FUT4, NCAM1, LCK, CDKL3, ITGAX, PDLIM7, EML4, CD4, SH3BGRL3, PTPRC, ADAM3A, BCL2, GRB2,
PHYH, CD5, ATIC, TFG, NUFIP2, PTPRB, SCAPER, PRF1, RFXANK, TP53, RAB35, IRF4, HOXC6, HYLS1, CRNN, PAX5, BCL10, CD22, GAGE12G, SMARCAD1, NFE2L3, SIRPB1, SFPQ, HOXC5, STAT3,
HECA, UBN1, RBAK, PTPRZ1, ZNF652, CD19, TEK, TMOD1, TRAF1, CASP3, SLC35B2, CD79A, REL, IPO8, BATF3, CCND3, GUCA1B, NSDHL, CD52, HOXA3, GAGE12F, SYCP1, LUZP4, PTN, CCNK,
TNFSF8, NBEA, MSC, FECH, DUSP22, CD37, BAG2, HOXC4, CCL17, COPB1, IL2RA, TARP, NODAL, B2M, SERPINB9, GIT1, SRC, CDK9, ULBP3, FGR, KLB, PGLS, ACP3, CSF1R, CLTC,
CD7, CEBPB, ZKSCAN7, TFRC, POLR2A, JUN, SH2D1A, TNK2, FAU, TNFAIP2, PTPN11, B3GAT1, EIF2B5, MECOM, MLLT10, AKAP17A, ARHGAP35, BAX, BCL3, COPA, CCNT1, GAK, CCND1, MIR197, AGAP2,
BIN2, GAS6, PAX2, PCNA, MCM6, KDM6B, CD74, KARS1, XG, GAGE1, VAV2, CSE1L, NFATC1, CDKN1B, H2BC26, AKT1, H2BC18, ULBP2, H2BC5, H2BC1, H2BC9, NUP153, ARHGDIB, IL13, PTPN12,
VAV3, MIR191, ARHGAP18, H2BC7, H2BC4, TRIM32, GAGE12I, PTPRD, CD44, SSX4B, SSX4, AURKAIP1, CDC25A, CHAD, CDKN2A, NFATC2, SEMA4D, AXL, MLYCD, CDC37, ZC3H12D, FCGR1A, JUNB, ITGB2, MSN,
IL2, POU2AF1, ITGAL, ITPR1, STARD13, IGHV5-51, HLA-E, ADD2, SELL, FSCN1, BCAR1, CXCL13, LSP1, FOS, BCL2A1, YES1, TNF, CD3E, KLF10, MYC, GRAP2, ENO2, MIR22, PREB, JAK3,
EPHA1, ITK, CR1, FYN, TYRO3, CDKN2D, GSTA3, FRS2, ETS1, GSTA2, CDK4, GSTA4, S100A11, MAGEC1, GRB7, GSTA1, PRDM2, CD274, NFKBIB
